# Usf2

Organism: Mus musculus
Source: miEAA, TransmiR Transcription factors precursor

microRNAs (102):
mmu-mir-101c, mmu-mir-103-1, mmu-mir-106b, mmu-mir-1190, mmu-mir-12180, mmu-mir-12188, mmu-mir-12193, mmu-mir-12197, mmu-mir-12199, mmu-mir-126a, mmu-mir-140, mmu-mir-142a, mmu-mir-142b, mmu-mir-146b, mmu-mir-148a, mmu-mir-148b, mmu-mir-15a, mmu-mir-16-1, mmu-mir-181a-1, mmu-mir-181b-1, mmu-mir-186, mmu-mir-1893, mmu-mir-1929, mmu-mir-1930, mmu-mir-1947,
mmu-mir-1950, mmu-mir-1956, mmu-mir-1963, mmu-mir-1970c, mmu-mir-1981, mmu-mir-22, mmu-mir-25, mmu-mir-3064, mmu-mir-3082, mmu-mir-3083b, mmu-mir-3084-2, mmu-mir-3088, mmu-mir-3094, mmu-mir-3103, mmu-mir-320, mmu-mir-324, mmu-mir-331, mmu-mir-339, mmu-mir-3473d, mmu-mir-3473e, mmu-mir-3535, mmu-mir-361, mmu-mir-484, mmu-mir-5100, mmu-mir-5113,
mmu-mir-5121, mmu-mir-5128, mmu-mir-5619, mmu-mir-5620, mmu-mir-5623, mmu-mir-5625, mmu-mir-5627, mmu-mir-615, mmu-mir-6236, mmu-mir-6396, mmu-mir-6418, mmu-mir-652, mmu-mir-664, mmu-mir-671, mmu-mir-6769b, mmu-mir-6908, mmu-mir-6910, mmu-mir-6913, mmu-mir-6920, mmu-mir-6921, mmu-mir-6922, mmu-mir-6975, mmu-mir-6977, mmu-mir-6993, mmu-mir-6998,
mmu-mir-7038, mmu-mir-7043, mmu-mir-7048, mmu-mir-7054, mmu-mir-7058, mmu-mir-7059, mmu-mir-7060, mmu-mir-707, mmu-mir-7073, mmu-mir-7077, mmu-mir-7078, mmu-mir-7085, mmu-mir-7088, mmu-mir-7092, mmu-mir-7212, mmu-mir-761, mmu-mir-7656, mmu-mir-7663, mmu-mir-7669, mmu-mir-7688, mmu-mir-7a-1, mmu-mir-8094, mmu-mir-8096, mmu-mir-8101, mmu-mir-8115,
mmu-mir-877, mmu-mir-93
